Organism: Escherichia coli K-12
Source: Gene Ontology annotations
Aspect: biological process
Evidence codes: IBA biological aspect of ancestor; IEA electronic annotation; IMP mutant phenotype

Genes annotated directly (3):
- guaA (GMP synthetase): acts upstream of or within, IMP PMID:4353875 | involved in, IEA; IBA
- guaB (inosine 5'-monophosphate dehydrogenase): acts upstream of or within, IMP PMID:4353875 | involved in, IEA
- hpt (hypoxanthine phosphoribosyltransferase): involved in, IEA

Further genes annotated to more specific terms (2):
gpt, gsk

GO term: GMP biosynthetic process
The chemical reactions and pathways resulting in the formation of GMP, guanosine monophosphate.
Identifier: GO:0006177
Synonyms: GMP anabolism; GMP biosynthesis; GMP formation; GMP synthesis
Parent terms: is a purine ribonucleotide biosynthetic process; is a purine ribonucleoside monophosphate biosynthetic process; is a GMP metabolic process
Child terms with annotated genes: GMP salvage (3)
